Phenotype: chemical compound accumulation: decreased (cetoleic acid)
Species: Saccharomyces cerevisiae S288C
Database: Saccharomyces Genome Database phenotype annotations
Parent terms: is a chemical compound accumulation: decreased

Genes whose perturbation gives this phenotype (1):
- YPR147C (bifunctional triacylglycerol lipase/ester hydrolase): null, classical genetics PMID:29491250
